ZNF705G (zinc finger protein 705G)
Homo sapiens, ChEA3 tissue library, adipose

Content: genes co-expressed with the factor in samples of this tissue

Co-expressed genes (300):
RP11-526D8.7, SMC1B, RP11-1212A22.7, HSFX1, RP11-719K4.7, DYDC2, RP11-160C18.2, TM6SF2, RP11-49C9.2, RHOXF2, FKBP6, RP11-162O14.1, RP11-162O14.2, RIMKLA, LURAP1, DRD4, PVRIG2P, FDPSP7, DEPDC4, DOC2A, URAHP, AC105052.1, SEPTIN14, RPL39P3, TLE6,
RP11-496H1.1, BRME1, TPTE2P1, HCN3, IKBKGP1, UPF3AP2, TM4SF20, ZNF575, CASTOR2, RP11-74M13.4, PSG6, ZNF559-ZNF177, RP11-5N11.1, LLNLF-173C4.1, HNRNPA1P66, RNF112, RP11-68L18.2, NBPF20, RP11-631M6.2, BCRP3, SLC5A8, RP11-680H20.1, MED30, ZNG1F, AC016909.2,
C1orf167, PPT2-EGFL8, BMS1P9, TRBJ2-6, CYCSP28, GGT1, FAM185A, ZDHHC11, RP11-213G2.3, RP11-810D13.1, AC008850.3, CTA-292E10.7, GS1-531I17.3, RP11-90O23.1, MYO16, STAC, NUDT19P5, RP11-417N10.3, GGACT, TMEM236, NPM1P10, FAR2P2, SLCO1C1, FAM178B, NR1H5P,
RP11-184I16.3, GPHRB, SNURF, RP1-177A13.1, TUBAP4, NCF1C, RADIL, CMA1, OR7E111P, STAG3L3, RP11-270B14.1, AC007326.1, GOLGA6L3P, RP11-1212A22.4, TMEM278, RP11-252I14.1, BTF3L4P2, CLEC2L, AC138645.2, COBL, DLEC1, C1orf35, RP11-11A5.1, RP11-447H19.3, HS3ST5,
RP11-178C3.1, THNSL1, HMGB3P24, RP3-405J10.2, SRGAP3, ZFP3, ZNG1A, MUC20P1, RP4-612C19.1, SNRPFP2, TRAJ36, RP11-662B19.1, PIWIL4, CLDN22, RP11-38O23.3, AC079753.4, NTM, GATA3, RPL7P18, SOCS5P2, UNC13C, RP11-75L1.2, USP6, SDSL, BOLA3P1,
CTD-3236F5.1, RP11-388K12.3, CTD-3074O7.7, CSN1S1, TAF13P2, SMIM11, C4orf33, DPH6, FRRS1L, TTC27, LCNL1, CFAP221, ABCB9, RP11-725G5.3, AL021546.6, RERGL, RP11-697N18.2, UBE2V2P2, RILPL1, RP11-383F6.1, PNMA6A, GTF2IP1, ZNF619, RPS20P33, RP11-678L1.1,
RP5-837O21.2, LBX1, RP11-598P20.5, RP5-882O7.1, EIF2S2P2, SHANK3, NBPF8, FITM1, RP11-757G14.3, CNOT4P1, ZNF847P, NPIPB5, RP11-122G18.9, CYP46A1, ZNF112, DLX5, HMGB1P17, NKIRAS1, H1-7, RP11-550A18.1, CTC-559E9.12, TPT1P8, UPF3AP3, LRRC37A17P, ST6GALNAC3,
FABP7P1, OCIAD2, DCX, CHORDC2P, CBFA2T3, RP1-164F3.8, POM121C, PMS2CL, RP11-420K14.3, OR6M2P, ADRA2A, C1QTNF4, SP4, AC079448.1, CNTN2, ESRRG, ATP6V0E1P2, SAA2, NDUFAF4, C1orf159, LRIT3, OPN5, SLC35F1, MGLL, MTCO3P38,
MTND5P6, SPMIP3, POLR2J3, ZNF733P, RP11-756A22.7, KIF4CP, RP11-133N21.7, SMARCE1P2, RP3-389A20.5, BMS1P11, MYEOV, MTND5P17, PER1, RP11-307A17.2, MTND1P14, RP11-43P8.2, RP1-13D10.3, RP11-665E10.5, RP11-339A11.1, HELLS, C13orf42, RP5-908D6.1, AVPR2, RP11-667M19.1, BX072566.1,
RP3-403A15.5, CTD-2554C21.2, ZNF404, ZNF705D, KRT18P61, RCAN2, C3orf18, TMEM138, C12orf42, FAM170A, PLA2G4B, MTND5P24, OR5BP1P, OR5M13P, DECR2, FKBP4P6, OR10D4P, VPS33B, OR5AU1, EPB41L1, POLN, UBE2CP4, CTA-242H14.1, RP11-507K13.6, PLCXD3,
MTND2P8, SNAI1P1, PABIR1, MTND4P22, RP11-707M1.1, RPL35AP32, QRFPR, RP11-568G20.2, CCZ1B, OR7E163P, MTCO3P7, OR1S2, DOCK6, KCNU1, SLC22A20P, RPL7P43, PABPC1P12, KRTAP5-1, OR11H2, OR9N1P, PRSS57, PHB1P19, ARV1, PANX3, RP11-807C20.2,
MTCO3P8, CYP3A4, OR5AZ1P, TESK1, RP11-934B9.3, RP11-79L9.2, ATP8A2P1, CHCHD2P11, MTND4P27, AQP7P1, PRR23C, AC005539.2, AGAP5, CES1P1, PGLYRP3, OR10D3, ZNF385A, LLNLR-276E7.1, OR8U3, AC007312.3, SLC16A2, TPO, CIMAP1D, HNRNPA1P40, RBPMS2
